Organism: Mus musculus
Source: MSigDB 2026.2.Mm, GO biological process

Members (6):
- Adss2 (adenylosuccinate synthase 2)
- Ass1 (argininosuccinate synthetase 1)
- Cps1 (carbamoyl-phosphate synthetase 1)
- Gria1 (glutamate receptor, ionotropic, AMPA1 (alpha 1))
- Kcnq3 (potassium voltage-gated channel, subfamily Q, member 3)
- Slc1a1 (solute carrier family 1 (neuronal/epithelial high affinity glutamate transporter, system Xag), member 1)

Set: GOBP_RESPONSE_TO_AMMONIUM_ION
response to ammonium ion
Exact source: GO:0060359
